Organism: Danio rerio
Source: ZFIN single-gene phenotypes, by affected structure or process
Aspect: biological process

Genes whose perturbation gives this phenotype (10):
- cdk9 (cyclin dependent kinase 9): (process quality) f1Tg + MO3-cdk9 ZDB-PUB-151107-2
- kgp: (increased rate) kgp<s886/s886> ZDB-PUB-080519-1
- fbxl22 (F-box and leucine rich repeat protein 22): (decreased process quality) WT + MO2-fbxl22 ZDB-PUB-120927-23; (decreased process quality) WT + MO1-fbxl22 ZDB-PUB-120927-23
- ogg1 (8-oxoguanine DNA glycosylase): (decreased rate) twu34Tg + MO1-ogg1 ZDB-PUB-130816-4; (decreased strength) twu34Tg + MO1-ogg1 ZDB-PUB-130816-4
- tre: (increased rate) tre<s645/s645> ZDB-PUB-080519-1; (increased rate) tre<s425/s425> ZDB-PUB-080519-1
- ik (IK cytokine): (decreased frequency) ik<zf3518/zf3518> ZDB-PUB-210402-1
- cacna1c (calcium voltage-gated channel subunit alpha1 C): (irregular rhythm) cacna1c<m458/m458> ZDB-PUB-011205-2; (irregular rhythm) cacna1c<m379/m379> ZDB-PUB-011205-2
- strip2 (striatin interacting protein 2): (decreased process quality) WT + MO1-strip2 ZDB-PUB-160429-11
- tpm4a (tropomyosin 4a): (arrested) WT + MO5-tpm4a ZDB-PUB-080630-18
- gja3 (gap junction protein, alpha 3): (irregular rhythm) gja3<s226/s226> ZDB-PUB-080519-1; (irregular rhythm) gja3<s215/s215> ZDB-PUB-080519-1

Further genes annotated to more specific terms (6):
bag3, cand1, kcnh6a, neurl1aa, pkd2, prrx1a

Phenotype: cardiac muscle contraction
Muscle contraction of cardiac muscle tissue.
Identifier: GO:0060048
Synonyms: heart muscle contraction
Parent terms: is a striated muscle contraction; part of heart contraction
Child terms with annotated genes: cardiac muscle cell contraction (6)
